Organism: Homo sapiens
Source: Harmonizome dataset DISEASES Text-mining Gene-Disease Association Evidence Scores 2025
Set type: disease
Association: gene-disease associations from automated text-mining of biomedical literature
Measurement: association by text-mining

Genes (1217):
SRD5A2, CD4, AIRE, GPT, KRT15, CD8A, LPP, SHBG, ERBB2, CSF3, TNF, CTNNB1, IFNG, ALB, AR, MBTPS2, TGFB1, INS, IL6, FOXN1, DCAF17, POMC, IGF1, ZMPSTE24, FGF7,
IL2, EGFR, KRT14, IFNA1, SHH, IL17A, IL1B, BRAF, AKT1, DSG4, CD274, CTLA4, CYP3A4, LEF1, ESR1, JAK1, HOXC13, MTOR, NUDT15, TP53, CRP, IL4, KRT86, SLC39A4, PRL,
KIT, IL10, CYP19A1, TCHH, EGF, PIK3CA, WNT10B, DKK1, IL1A, FOXP3, EDA2R, CD34, BTD, BCL2, FGF5, FLG, KRT83, NUDT10, IFNA2, TRPV3, PIK3CD, AMH, COL17A1, PIK3CG, TGM1,
RIN2, JAK3, FGF10, FLG2, PIK3CB, PADI3, RBM28, STAT3, FGF18, WNT10A, PGR, IL13, TACSTD2, KRT5, KRT10, PPARG, EBP, CDK4, KRT75, KRT1, PTCH1, PDCD1, FGF9, FGF2, CYP27B1,
IL22, TRIM21, CD200, KDR, IL31, NECTIN4, SMO, GPT2, FGF20, FGF8, CASP3, LMNA, FGF22, GLI1, FGF17, FGF6, FGF16, FGF3, PTPRC, FGF4, GAPDH, LPAR6, PTH, PDGFRB, CXCL8,
GNRH1, CD19, IFNA17, TG, PPIG, PXDN, PXDNL, SRD5A1, IFNA6, IFNA4, EDAR, FGFR1, ABCA12, BMP4, IFNA8, IFNA14, IFNA21, JAK2, IFNA5, IFNA16, IFNA7, IFNA10, TPMT, IFNA13, IL15,
TGFB2, ACE, IFIH1, TYR, CDSN, RET, GJB6, LIPH, CCND1, TNFRSF10A, PARP1, CYP17A1, KRT17, ACTB, KLRK1, TYK2, ANTXR1, FLT1, HGF, FGFR2, TMPRSS2, NFKB1, KRAS, DLX3, CSF2,
KRT71, WNT3A, PNPLA1, CKM, MSX2, PDGFRA, GJB2, CKMT2, WRN, CKMT1B, CKB, DSG1, UGT1A1, CXCL10, GSK3B, FLT3, IL5, IFNB1, UGT1A8, UGT1A4, CD28, TAC1, UGT1A7, UGT1A6, UGT1A10,
NIPAL4, KRT81, RAG2, TPO, PTEN, IVL, SNRNP70, STAT1, SLC30A2, NRAS, ALK, CYP4F22, TNFSF13B, KLK3, IL2RA, BRCA1, DSP, CD80, RAG1, IL18, NOG, LEP, SOX9, MYC, LHX2,
CCL2, F3, FN1, TYMS, IL7, JUN, HLA-DRB1, ALOXE3, ELN, PCNA, TNFRSF25, PTCH2, GSDMA, CDKN2A, C3, KRT16, CD44, WNT5A, ERBB3, FCGR3A, ZDHHC13, PIK3C3, ALX4, LGR5, MMP9,
ACE2, CYP21A2, CYP24A1, EPO, BAX, NCAM1, PECAM1, F2, ATM, CD86, FCGR3B, ABCB1, ULBP3, DPYD, DHFR2, CERS3, ALOX12B, PTGS2, DSG3, ATP12A, COL7A1, DST, STAT5B, HDAC9, SSB,
LSS, SRD5A3, ATP4A, PIK3C2A, SPINK5, TLR7, TNFRSF8, HIF1A, PTPN22, LRBA, CYCS, MPZL3, IL17F, HNF4A, HLCS, PDCD1LG2, SRC, MAPK3, EDARADD, DHFR, BRCA2, CDH1, KRT85, ICAM1, CDH3,
GLI2, FLT4, GPX3, GPX2, ABL1, PLEC, FGF13, ADIPOQ, FASLG, CXCL9, KRT74, GPX8, KRT31, IKBKG, NGF, IFNW1, GPX5, TGFA, TTC7A, CRH, GPX7, AXIN2, GPX6, DHODH, NLRP5,
MX1, ITGAM, REN, KRT72, EDA, ITGAX, NTRK1, FGF23, SULT1C3, TLR4, KRT25, VCAN, LRIG1, GZMB, FGFR3, SUFU, LGR6, GATA3, CD52, TGM3, IGF1R, CXCR3, SULT1C4, STAT5A, MAP2K1,
TOP1, FOXI3, INSR, IL2RG, ERBB4, SULT1B1, HRAS, HLA-B, IL31RA, CEACAM5, ITGA6, DENND1A, DSC3, NOTCH3, KLHL24, BTK, CYP11A1, APCDD1, CASP9, RAF1, TERT, PLA2G2F, MT1E, KITLG, CD68,
HSP90AB1, LMNB1, HR, KCNA3, HLA-DQA1, CYP2C8, IL3, CYP1A2, CXCL12, BMP2, MPO, RECQL4, CD27, SMAD2, CDK2, MET, CASP8, HTRA1, TLR2, IL7R, DNAH8, KRT82, SELL, POLG, SOX21,
IL9, HSD3B1, H3-4, TSLP, CD40LG, H3-5, H3C13, CD40, H3C12, PORCN, TEK, H3-3B, NFKB2, UGT1A9, ALPL, HSP90AA1, BMP6, CD1E, CD1A, LAMB3, CD69, ABCG2, DPP8, SLC39A6, CD7,
CYP2C9, TOR1A, ODC1, GLB1, ICOS, SCD, MC1R, CASP14, PRTN3, CD1D, MED1, CD1B, PMEL, ICMT, CD1C, LAMA3, MTHFR, CD5, GPRC5D, KRT35, TYMP, ANXA5, SDR9C7, TRPS1, SOX2,
MUC1, TLR9, NFATC1, SIRT1, B2M, SST, PAX1, GJB4, MMP2, CXCL11, PTGDS, FOS, AFP, EMD, KRT6A, DSC2, TRPV6, GORAB, PRF1, PKP1, THY1, LHCGR, PRKDC, TRPV1, CDKN1A,
LGR4, IL33, C1orf141, MITF, GCG, KRT6B, ESR2, STAT4, ROS1, IL4R, COL18A1, CYP2C19, BIRC5, CYP2D6, PADI1, DHRS9, KCNRG, CCN2, CLDN1, DPP4, TNFSF11, LRP5, WNT7A, APOH, HMGCR,
PTGDR2, CXCR4, ALX3, WNT7B, GJA1, DOCK8, CYP3A5, CCL5, WNT4, CASP1, CCR7, CAMP, AURKA, HSPA4, BCL2L1, ANKRD42-DT, CXXC5, RARS1, HLA-A, AGT, FSHR, GSDMB, FOLR1, PJVK, MMP1,
UGT2B11, CD38, WLS, UGT2B7, CDH17, BDNF, NISCH, KLK5, NOTCH1, KRTAP19-4, SMAD4, CDK6, UGT2B10, MMP3, OFD1, KRT27, LOX, SLC30A5, UGT2A2, IL3RA, IHH, CSF1R, IL23R, FGF1, UGT2B4,
LMNB2, CYP2B6, CCL3, BANF1, UGT1A5, PDILT, UGT1A3, UGT2B15, TBX21, CHEK2, RO60, S100A3, UGT2A3, UGT2B28, TFRC, TYRP1, PRR4, TGM2, HMOX1, FA2H, SMAD3, TACR1, KL, CCNL2, FAM111B,
KRTAP8-1, UGT2B17, DGAT1, CCRL2, OCA2, SLC30A4, BLMH, ITGB1, FST, H2BC21, RPS6KB1, HPRT1, SFRP1, TSHR, CR2, CBS, KRT19, HAMP, DNMT1, AXIN1, SYK, CYP2R1, CCR6, TLR3, ITGB4,
IKZF4, GLI3, CXCL1, PPARA, SLC22A14, ENG, CCL20, ZDHHC2, ERCC2, SREBF1, MME, VCAM1, NLRP3, MYD88, ATP6V0A2, POU5F1, TOP2B, BCR, STX17, KRT2, TGFB3, CCL17, DPP9, IFNAR1, FCGR2A,
FOXO1, ERCC1, NT5E, SFRP2, CERS4, AREG, SOX10, TOP2A, NF1, CD2, DKC1, HP, AVP, RBPJ, JAG1, ITGAE, CNFN, AKR1C3, CCK, TRIM33, KRT7, CREB1, KRT33B, RSPO1, ADA,
MDM2, IL17RA, COL1A1, SUN1, DR1, PGF, CTSL, AXL, TNFRSF9, TP63, AHR, TOP1MT, STAT6, SLC39A13, EPCAM, SLC30A1, GJB3, NFE2L2, PRKACB, LAMA4, WDR11, PRKACA, IDO1, HLA-DQB1, PRKACG,
PARP2, ITPA, IFNK, KRTAP3-3, EDN1, NES, CP, RCE1, HDAC1, ATP7A, FAR2, EXOSC10, TCHP, PC, PROM1, SLC30A10, ZDHHC17, DNTT, PDGFA, IRS1, SULT2B1, PTK7, MGMT, CCR5, SDC1,
DVL1, TGM4, CASR, CD207, SUN2, FOXC1, ST14, LCK, GSDMD, IL11, RARA, THPO, WNT3, CYP1A1, TNFRSF13C, CSF1, BMPR1A, FOXO3, KLF4, LAG3, GSDME, RARG, DCLRE1C, LTA, ALPI,
VWF, CD276, RUNX2, RAD50, SFRP4, KCNE2, SPP1, RAET1L, TMPRSS6, TP53BP1, SRY, CALML5, MAF, MSX1, KRTAP11-1, KRTAP12-1, SLC2A4, LRP6, ADAM17, HBEGF, CRHR1, CALML3, PSMB11, LBR, NFKBIA,
APOE, PPARGC1A, EGLN2, TINF2, SELE, PRDM1, BRD4, NANOG, SNRPE, CALM3, TNFRSF4, BCL2L11, STK11, CAV1, FCGR2B, CGAS, ALPG, ACER1, HSD11B2, ZDHHC21, PTGFR, CALML6, CYP26A1, CYP27A1, KRT20,
DCT, EIF4EBP1, IGF2, DKK2, ZDHHC8, TNFRSF1A, CHEK1, PTPN11, CCNB1, CCL22, MORC3, CALML4, DDC, PLG, TRPA1, PDE4A, CTSB, APP, IL36RN, DHRS11, CXCR5, RUNX1, FAS, OR2AT4, KRT84,
SOD2, AURKB, DCN, CLEC4C, PLA2G10, TRPV5, TNFRSF13B, XIAP, SLC39A10, CYP1B1, BGLAP, PAX9, XDH, SLC5A6, RB1, MAPK8, GSDMC, ALPP, ORM2, EZH2, KRT37, OSM, CD22, LEMD3, PPARD,
EIF2AK3, DKK4, CYP26B1, IRF4, CDK1, STAT2, PHLDA1, PIK3R1, LTF, SGK3, AAAS, AK2, STS, PLET1, REL, IL36A, WAS, TRH, FOXL2, IL1R1, OSMR, CD163, DEFB103A, IL1RN, SLC2A1,
KISS1, CD33, IDH1, MB, XRCC6, ZDHHC11, CCL4, CD79A, MIF, ORM1, RHOA, RORA, PTPRN, MYH14, TGM5, SLC39A14, CDKN1B, STAR, NSDHL, THBS1, TSSK2, ZDHHC15, FGFR4, CCHCR1, PYCR1,
ASPG, CCL27, SERPINE1, IL12RB1, TSC2, IL26, DSC1, PTGS1, CDC42, ERVW-1, ZAP70, TNFRSF10B, GSR, SOAT1, KRT73, CISH, CARD9, TRPV4, ERV3-1, TSPEAR, PLIN1, ERVFRD-1, MEMO1, ANGPT1, BCL6,
CARD11, PLA2G2E, IL17C, OXT, VTN, RBP1, SNAI1, CHGA, S100G, MLPH, SLC27A4, ENTPD1, TNFAIP3, COL1A2, ALDH1A1, FKBP1A, KRT24, NR3C1, KNG1, GH1, IKBKB, CALR, ZDHHC5, RETNLB, SLC35A2,
GAD2, NECTIN1, KRTAP3-1, LAMC2, BECN1, IGFBP3, IRF3, DHCR7, RAD51, TGFBR2, SLC30A7, IGFBP1, RXRA, IL6R, PRDX5, IKZF1, TTR, TH, CASP7, BMI1, MCL1, RETN, BANF2, TRAF6, WIF1,
DEFB4A, EPGN, TFAM, FABP4, TIMP1, MED4, SERPINA1, SOS1, TERF1, EP300, PNLIP, KRTAP4-7, GZMA, FOLH1, NPPB, FURIN, CCNA2, SMAD7, ZNF341, FOLR2, HMGB1, COMMD3-BMI1, COL4A2, WNT1, ALX1,
PALB2, CYP11B1, TNFRSF18, FERMT1, IL19, DLL4, TGFBR1, TBX1, HLA-C, CCNA1, PI3, ACKR2, CD81, SLC30A6, H6PD, DBI, NKTR, BCS1L, NPY, NR3C2, CDX2, IFNL1, ELOVL3, CRABP1, APAF1,
UCP1, KRT9, TLR8, SYP, PTHLH, SLC30A8, XPR1, NCOR1, SMAD9, CDH15, ANGPT2, CRABP2, CD47, NQO1, PRR23A, SOX18, CHUK, PDPN, ZDHHC9, AOX1, PLA2G2D, ARG1, PRKCD, HSD17B1, TWIST1,
CXCL13, GNAQ, CDA, NR1I2, KRTAP7-1, XRCC5, MEFV, CLEC16A, S100A7, BGN, AOC3, ILK, SLC5A5, CYP2E1, SP100, ABCC1, SLCO1B1, RSPO2, KRT34, KRT8, AKT2, LYG2, MAPK1, GRB2, FASN,
ALMS1, SLC39A1, NDUFS4, KRTAP19-3, IRAK1, SULT1A1, LTBP4, IZUMO1R, MBTPS1, VEGFB, FGFRL1, KLK7, SAMHD1, DUX4, COL4A1, IDO2, OPN3, IL23A, NOD2, RELA, ASIP, PLA2G3, LYN, FOXA2, EXPH5,
CD24, MRC1, IL2RB, C4A, MAGEB2, PLA2G2A, CREBBP, ARAF, LPL, ABCC2, ITGA3, HSD17B3, DNMT3A, SLC19A1, KRT40, UROD, S1PR1, TNFSF12, FOLR3, IDH2, YAP1, PLCD1, NLRC4, FZD1, CDH2,
IMPDH2, KEAP1, FBN1, GHRL, GHRH, CTSS, RNASEH2B, APOB, TNFRSF11B, LIG4, DSG2, AMHR2, MTX2, ACHE, ITK, NPNT, SLAMF1, GC, NOS3, HAVCR2, KLK6, MMUT, BICC1, BPIFB1, PGM3,
CDK9, SLCO6A1, LYVE1, AOPEP, PLK1, KRTAP10-2, NGFR, MAPT, LCN2, TWIST2, PHEX, RELB, NLRP1, MAOB, SLC34A3, ACVR1, SLC22A1, G6PD, CYBB, KCNH2, NPM1, NOTCH4, CCL11, FBLN5, ITGB2,
MAOA, CHD7, ATR, TNFRSF17, CCR2, SOCS3, NRG1, IFI27, ABCC4, GAST, LOC102723407, TMEM79, WNT11, TRPM8, E2F1, FOXE1, MCAT, XPA, CCL19, PLCG2, DEAF1, CRISP1, HLA-DQA2, PF4, TXN,
COL3A1, SYNE2, CLEC7A, HSPB3, LINC02893, TAC3, GFAP, NOTCH2, OVOL1, DHH, EVPL, NHEJ1, CLDN7, MBP, PSMD5, IL10RB, FDXR, TJP1, ATIC, TET2, BMP15, PRSS16, MAPK14, LAMP1, HDAC3,
MMP7, SPARC, IL15RA, IRF1, NOP10, TREX1, ERAS, TMEFF1, ZFP36L2, CD63, ATG7, BCHE, GUSB, ENO2, ELANE, GPNMB, CXCL2

Gene list: Alopecia
A hypotrichosis that is characterized by a loss of hair from the head or body. (Human Disease Ontology, DOID_987)
